misfolded RNA binding
Mus musculus, Gene Ontology annotations

Binding to an RNA molecule that has assumed an incorrect conformation.

Identifier: GO:0034336
Parent terms: is a RNA binding
Aspect: molecular function
Evidence codes: ISO sequence orthology

Genes annotated directly (1):
- Ro60 (Ro60, Y RNA binding protein): enables, ISO PMID:14680639
